Organism: Canis lupus familiaris
Source: Gene Ontology annotations
Aspect: cellular component
Evidence codes: IEA electronic annotation

Genes annotated directly (1):
- DIAPH3 (diaphanous related formin 3): is active in, IEA

GO term: stereocilia tip-link density
An electron-dense plaque at either end of a stereocilia tip link that provides the anchor in the stereocilia membrane.
Identifier: GO:1990427
Parent terms: is a cellular anatomical structure; part of stereocilia tip link; part of cell projection
